# alpha-amino acid biosynthetic process

Organism: Homo sapiens
Source: Harmonizome dataset GO Biological Process Annotations 2015
Set type: biological process

The chemical reactions and pathways resulting in the formation of an alpha-amino acid. (Gene Ontology, GO_1901607)

Genes (69):
ALDH4A1, ADI1, SRR, THNSL2, ENOPH1, PADI2, PYCR1, EIF2B1, LGSN, SHMT2, GATM, BHMT2, PLOD1, AGXT2, GLUD1, MTHFR, CPS1, ASNS, GART, BHMT, PSPH, EIF2B4, GLUL, DHFR, CTH,
GGT1, GCH1, CARNS1, MTRR, THNSL1, GLUD2, PADI3, PADI4, PYCR2, MRI1, PYCR3, ASNSD1, DHFR2, GAMT, ATIC, GLS, AGXT, OTC, ALDH18A1, OAT, GOT1, NOXRED1, ASS1, ASL, MTR,
SEPHS2, PADI6, EIF2B2, PSAT1, FPGS, APIP, NAGS, CAD, SHMT1, AHCY, MTHFD2L, SLC1A3, PHGDH, GOT2, PADI1, MTHFD1L, MTAP, MTHFD1, MTHFD2

Link: http://amigo.geneontology.org/amigo/term/GO:1901607
